# neurodevelopmental disorder with poor or absent speech, dysmorphic facies, and behavioral abnormalities

Organism: Homo sapiens
Source: Rat Genome Database disease ontology annotations
Evidence codes: IAGP association of genotype and phenotype

An autosomal recessive intellectual developmental disorder characterized by global developmental delay including delays in walking and speech development, with some having hypotonia and inability to walk unsupported and most being nonverbal, intellectual disability ranging from mild to severe, and behavioral features including aggression, hyperactivity, and autism that has material basis in homozygous mutation in the NAV3 gene on chromosome 12q21.

Genes annotated directly (1):
- NAV3 (neuron navigator 3): IAGP from ClinVar; IAGP from OMIM; IAGP from ClinVar PMID:25741868

Identifier: DOID:0070815
Synonyms: NAV3-ASSOCIATED NEURODEVELOPMENTAL DISORDER; NEDSFB; NEDUA; UMAIR-ALFADHEL NEURODEVELOPMENTAL DISORDER
Parent terms: is a autosomal recessive intellectual developmental disorder; is a Facies; is a Language Development Disorders
